GO term: base-excision repair
Species: Caenorhabditis elegans
Database: Gene Ontology annotations
Description: In base excision repair, an altered base is removed by a DNA glycosylase enzyme, followed by excision of the resulting sugar phosphate. The small gap left in the DNA helix is filled in by the sequential action of DNA polymerase and DNA ligase.
Identifier: GO:0006284
Synonyms: BER
Parent terms: is a DNA repair
Child terms with annotated genes: base-excision repair, AP site formation (2); base-excision repair, gap-filling (3)
Aspect: biological process
Evidence codes: IBA biological aspect of ancestor; IDA direct assay; IEA electronic annotation; IMP mutant phenotype

Genes annotated directly (7):
- exo-3 (DNA-(apurinic or apyrimidinic site) endonuclease;exodeoxyribonuclease III): involved in, IDA PMID:15907773; IDA PMID:16171399; IDA PMID:25772110; IBA
- xpa-1 (XPA C-terminal domain-containing protein): involved in, IMP PMID:16549501; IBA
- ung-1 (Uracil-DNA glycosylase): involved in, IDA PMID:18524757; IDA PMID:20493785; IEA
- ercc-1 (ERCC1-like central domain-containing protein): involved in, IMP PMID:16549501
- nth-1 (Endonuclease III homolog): involved in, IEA
- crn-1 (Flap endonuclease 1): involved in, IEA
- apn-1 (Apurinic-apyrimidinic endonuclease): involved in, IDA PMID:15907773; IDA PMID:22819077; IDA PMID:25307766; IBA

Further genes annotated to more specific terms (3):
pold-1, pole-1, polq-1
